Organism: Aspergillus nidulans FGSC A4
Source: Gene Ontology annotations
Aspect: biological process
Evidence codes: IBA biological aspect of ancestor; IEA electronic annotation

Genes annotated directly (1):
- sun1 (SUN family protein UTH1): involved in, IBA

Genes annotated directly: involved in, IEA (4):
ANIA_08183, ANIA_00472, ANIA_05529, hymA

GO term: septum digestion after cytokinesis
The process of physically separating the septal cell wall material by enzymatic digestion, that occurs after daughter cells are separated by cytokinesis.
Identifier: GO:0000920
Synonyms: cell separation following cytokinesis
Parent terms: is a cellular process; part of cell division
Child terms with annotated genes: primary cell septum disassembly (1)
